Organism: Homo sapiens
Source: Enrichr library GO Molecular Function 2026
Set type: genes annotated to a Gene Ontology molecular function
Resource: http://www.geneontology.org/

Genes (37):
ANKLE1, APEX1, APEX2, APLF, ASTE1, BIVM, DCLRE1C, DNA2, EME2, ENDOG, ENDOV, ERCC1, ERCC4, ERCC5, EXO1, EXOG, FEN1, HMCES, HMGA1, HMGA2, MBD4, MRE11, MUS81, N4BP2, NEIL1,
NEIL3, NME1, NTHL1, POLB, RAD50, RAG1, RBBP8, RPS3, SETMAR, TATDN1, TATDN3, ZRANB3

Set: DNA Endonuclease Activity (GO:0004520)
